cleavage furrow ingression
Gallus gallus, Gene Ontology annotations

Advancement of the cleavage furrow from the outside of the cell inward towards the center of the cell. The cleavage furrow acts as a 'purse string' which draws tight to separate daughter cells during cytokinesis and partition the cytoplasm between the two daughter cells. The furrow ingresses until a cytoplasmic bridge is formed.

Identifier: GO:0036090
Synonyms: cleavage furrow contraction
Parent terms: is a cytokinetic process; is a plasma membrane invagination; part of cytoskeleton-dependent cytokinesis
Child terms with annotated genes: mitotic cleavage furrow ingression (1)
Aspect: biological process
Evidence codes: IEA electronic annotation

Genes annotated directly (1):
- ALKBH4 (alkB homolog 4, lysine demethylase): involved in, IEA

Further genes annotated to more specific terms (1):
- ARF1 (ADP ribosylation factor 1)
